NANOGNB (NANOG neighbor homeobox)
Homo sapiens, ChEA3 tissue library, lung

Content: genes co-expressed with the factor in samples of this tissue

Co-expressed genes (300):
RP11-120J4.1, RP11-129B9.1, CTB-159G17.3, CELA2A, RP11-778D9.4, RP11-597D13.7, AC092155.1, AF224669.3, F8A2, CTD-2036J7.1, AL691477.1, RP11-466F5.4, AC131263.1, CTB-2L9.1, SC22CB-1E7.1, HMGN2P4, CTD-2224J9.4, RPS27P25, RP11-407P2.1, COX4I1P2, RP11-304C16.3, LRRC37A7P, RP3-452M16.1, RP11-8P13.1, EEF1B2P5,
RP11-93O14.1, SPDYE17, RP11-275I14.2, RP11-224O19.5, TMEM105, ARL5AP4, RP11-478C6.4, TUBAP4, BPIFA3, EDDM3DP, NTAN1P2, TPM4P1, RP11-289K10.1, RP11-57G10.1, CYP2AB1P, PKMP4, OR6M1, HNRNPA1P56, RP4-533D7.3, RP11-480N24.4, HMGN2P9, TMSB10P2, RP1-181J22.1, RP11-736I10.2, PNLIPRP1,
YWHAZP7, PABPN1L, CTD-3131K8.1, C12orf71, HNRNPKP1, RP11-73B8.1, RPS15AP5, RP11-152C15.1, ACTR3P2, RPL21P38, AC007563.4, TERB2, IGHVII-28-2, EQTN, CTD-2192J16.15, AC069063.2, MMP21, PTGES3P3, RP1-152L7.9, RP11-343H5.4, CTA-313A17.3, FRG2C, RP11-85G20.1, RP11-269M20.1, ATP8A2P3,
CTD-3236F5.1, RPL21P44, AC008065.1, RPL10P14, ARMH3, AC104451.2, OR7A17, BNIP3P28, RP11-267J23.1, SFT2D3, RPL21P39, RP3-323K23.3, AC006386.1, AC012005.1, KCNA7, CTC-360J11.4, RP11-366M4.1, HLA-U, NECTIN4-AS1, RP11-307E17.11, SHLD2P2, RPL23AP61, GAPDHP1, RP11-283C24.2, AP001052.1,
RPL9P3, G6PC1, YWHAEP5, PMS2P5, CTD-2623N2.3, RP11-613H2.2, DGKB, SUPT20HL1, PRAMENP, RP11-175B9.2, RP11-97F8.1, RP11-585K6.2, AC004980.9, DEFB133, ZNF736P1Y, AC080002.1, HLA-DRB2, RPS3P1, RP11-734E19.1, AC007325.1, TGFBR3L, CFAP96, RP5-1174J21.2, AC007387.2, AC027612.1,
RP11-113K21.1, GAPDHP38, HSPE1P2, AC004967.7, CTD-3006G17.2, XRCC6P1, MT1H, RPL23AP17, TRMT112P1, RP5-882O7.1, RP11-544A12.5, CCL28, RP11-775L16.1, RP11-244E17.1, RMC1, RPL29P12, HNRNPA1P4, RP11-298A10.1, RP11-114H23.3, SPDYE3, SLC10A1, CH17-264B6.4, MORF4L1P1, AC017079.4, RP11-485M7.1,
AC066692.3, SMCO1, KRT17P4, RPL21P24, CIMIP5, RPL9P25, AP000687.1, ZNF17, RPL23AP15, AC073072.1, CFAP95, RP11-738O11.13, AC002075.4, RPS4XP11, PRDM12, IRGM, PTCHD3P2, AC104389.32, LA16C-17H1.3, RP11-193E15.4, CDH18, GAPDHP74, AL353662.1, LAIR2, AC073072.7,
NRG4, MS4A5, CLIC1P1, UNC119, RPL21P18, RPL23AP43, POU3F1, MON1A, CH17-333M13.1, RP3-393E18.1, FTLP5, RPL32P33, KLF2P1, SCN11A, GAPDHP23, RP11-536P16.5, RP11-114G11.3, PPP1R3E, RPL21P110, RP5-1174J21.1, VENTXP4, NR1I3, RPL21P120, CTD-2349B8.1, PGLYRP2,
FTH1P8, RP11-613M5.2, CTD-2301A4.3, RP11-744K17.8, RP11-218F4.2, PMP2, OFD1P6Y, RP11-289I10.2, RP11-365F18.3, ARHGDIG, TMCO2, CTD-3092A11.1, RP1-140K8.2, PSMC1P2, LCE1A, DEPDC4, RP5-882O7.4, RP11-516A11.1, UBE2Q2P2, EEF1GP3, NOL3, AL022397.1, IGKV1D-42, NPB, OR7E46P,
NOTO, CCDC74BP1, USE1, USP9YP3, AC007679.1, LDHAP3, CACNG1, KRT26, AC104634.3, PPP1R2B, EXOSC1, RP11-411B6.6, RP11-192C21.1, FGF22, RP11-630I5.1, SLC22A24, RP11-734J24.1, MEA1, AC087163.2, CEACAM22P, UNC93B6, ALDOAP1, B3GALT1, DYNLL1P3, EEF1DP1,
RP1-22N22.1, GAPDHP31, RP11-51O6.1, C9orf153, RP3-369A17.2, RP11-451M19.2, RP11-606M12.1, RP3-499B10.3, MTMR14, CDK4P1, RP11-1094M14.1, MT2P1, RP1-274L7.4, YWHAZP2, LYL1, PPIL3, ADAM1B, RPS4XP22, AC093826.1, ADAMTS13, RWDD1, MDS2, RBM4, ZNF826P, PIWIL1,
ARIH2OS, RPS8P6, SCB-64M4.1, FTH1P4, MGAT4EP, RP11-548B3.3, MYL10, RP11-567M21.3, SLC17A7, ZIK1P1, RP11-156G14.6, RP11-30K9.1, GFRAL, RP11-762H8.2, LDHAP5, PLA2G2D, CLDND1, STK33P1, EVX2, RP11-529H20.3, MCF2, RP11-466F5.6, CH17-264B6.3, MKRN2OS, HDDC3
